GO term: protein localization to photoreceptor connecting cilium
Species: Macaca mulatta
Database: Gene Ontology annotations
Description: A process in which a protein is transported to, or maintained in, a location within a photoreceptor connecting cilium.
Identifier: GO:1903621
Synonyms: protein localisation in photoreceptor connecting cilium; protein localisation to photoreceptor connecting cilium; protein localization in photoreceptor connecting cilium
Parent terms: is a protein localization to non-motile cilium; is a protein localization to ciliary transition zone
Aspect: biological process
Evidence codes: IEA electronic annotation

Genes annotated directly (1):
- SPATA7 (spermatogenesis associated 7): involved in, IEA
